# MAFB (MAF bZIP transcription factor B)

Organism: Homo sapiens
Source: ChEA3 tissue library, muscle
Content: genes co-expressed with the factor in samples of this tissue

Co-expressed genes (300):
NFATC1, COX6A2, RGMA, MVB12B, CBX7, NEURL1, DENND4B, IMPA2, CNKSR1, PPP1R1A, TOB2, RXRA, DYRK1B, SCN1B, STAT5B, ASB10, LRRC20, ADSS1, SEMA6C, KANK3, FXYD1, ANKRD23, TMOD4, TMEM143, FHOD1,
MAPT, SEMA4D, DMTN, TMEM273, FHL3, KCNA7, GIMAP1, UBAC1, RASA4, GPD1, TMEM52, MEF2D, MAOB, PROB1, ZNF423, COQ8A, EEPD1, SYPL2, TRIM7, STIM1, GAMT, MACROD1, CYTH1, DUSP26, MLXIP,
EEF1A2, CARM1, POU6F1, TCEA3, FOXO4, SATB1, KCNT1, KLHL38, LBX1, CNTFR, SCARF1, DVL1, PLPP7, ART1, ZNRF1, TCAP, USP2, TMEM38A, SBK1, OSBPL1A, CRAT, MAPK12, RPL3L, UBE2D4, PHKG1,
CHRNA10, IPO13, RNF157, TRAPPC9, ARHGEF15, CACNG6, TADA2B, P2RY2, ALDH5A1, MBP, ILRUN, PYGM, PERM1, CTDNEP1, SH2B2, CACNG1, GIMAP7, ACADS, TLE1, SYNPO, LRRC14B, CAMK2B, SMTNL2, HADH, ABI3,
ZNF592, MYLK2, GIMAP8, SLC29A2, ASB16, TNNC2, LDHD, TRIP10, TBX1, EIF4E3, FYCO1, ESAM, MYOZ3, KCNJ11, TBC1D17, NKAIN1, ATP2B2, TRIM54, GIMAP6, AKAP1, MAP2K7, TLE2, MKNK2, NMNAT3, JPH1,
ST3GAL3, MLXIPL, CD40, RPUSD4, BCL2, ATP2A1, ARHGEF10L, PDK2, CLIC5, CACNB1, C22orf39, TMEM201, CAMK2A, HJV, FBXW4, CHCHD10, TFEB, RORC, TEF, PFKFB1, MAF1, RASA4B, VPS4A, ACHE, CMBL,
ASB12, MYBPC2, FGD5, SOX18, KCNJ12, TOB1, STAC3, ASB15, SH2D3C, MYOZ1, SLC24A3, PDE4A, SHISA4, ZNF784, RTN2, RAMP3, C10orf71, ACADVL, ANK1, SOX7, TECR, ALDH1L1, CD74, PPM1J, GIMAP4,
CBFA2T3, RANBP10, PIP4K2B, ORAI1, PARVB, TNNI2, GPIHBP1, MYADML2, CLCN1, ADHFE1, UCKL1, HSPA12B, DUSP29, PEBP4, SCN4A, ECH1, SMTNL1, PTP4A3, RILP, C1orf21, NDRG2, RNF10, CNNM4, CRY2, S100A1,
CIROZ, DUSP7, PGM1, CLUH, PLA2G4F, PGAM2, CPT1B, PLCD4, CFAP46, KCNS3, WDR62, DBNDD2, ARX, GOT2, CD38, TSPAN7, CLYBL, LMO1, RNF123, IDH2, C19orf47, SNX20, BIN1, MYLIP, MFNG,
SELENBP1, NOL3, FEM1A, STK40, ICAM2, MLLT6, WDTC1, CCDC69, DNAJB6, THRA, EPS15L1, CLEC14A, SLC38A3, ATP5F1D, UBE2QL1, OGDH, ZNF76, SRRD, FBXO31, CDNF, ASB8, DUSP13B, GPT2, DCAF5, PACSIN3,
RNASE1, PEX5, HHATL, TCF15, ACSS2, AGPAT3, KBTBD12, CA4, PNPLA7, PER1, ADCY4, DEXI, PTPN3, PPP1R27, HIF1AN, MAF, IL17D, ARAF, FAM220A, FITM1, RMND5B, CRYAB, CACNA2D3, SLC25A42, PLIN5,
STBD1, SGCA, ASB2, ANKRD40, CYYR1, TMEM233, WWP1, RSAD1, TDRD10, ENO3, FAAH, IQSEC1, MN1, CCL14, PHYH, DHRS7C, VAPB, UCP3, SPNS2, D2HGDH, GHR, SLN, DNAJB5, PRKN, CASQ1
